Organism: Homo sapiens
Source: Probes & Drugs

Targets (12):
- RXFP1 (relaxin family peptide receptor 1): biochemical pActivity 4.45
- PHKA2 (phosphorylase kinase regulatory subunit alpha 2): biochemical pActivity 4.8
- RELA (RELA proto-oncogene, NF-kB subunit): biochemical pActivity 6.02
- DDIT3 (DNA damage inducible transcript 3): biochemical pActivity 6.06
- PKM (pyruvate kinase M1/2): biochemical pActivity 4.55
- TP53 (tumor protein p53): biochemical pActivity 5.25
- MRGPRX4 (MAS related GPR family member X4): cellular pActivity 7.0
- RORC (RAR related orphan receptor C): biochemical pActivity 7.05
- RAB9A (RAB9A, member RAS oncogene family): biochemical pActivity 6.0
- NFKB1 (nuclear factor kappa B subunit 1): biochemical pActivity 6.02
- SMN1 (survival of motor neuron 1, telomeric): biochemical pActivity 7.4
- NFKB2 (nuclear factor kappa B subunit 2): biochemical pActivity 6.02

Compound: PD217155
